Set: chromatin assembly (GO:0031497)
Species: Danio rerio
Database: FishEnrichr library GO Biological Process 2018
Set type: genes annotated to a Gene Ontology biological process

Genes (20):
bptf, cenpa, chaf1a, chaf1b, h3f3a, hist2h2l, naa60, rbbp4, sart3, si:ch211-113a14, si:ch211-190p8, si:dkey-108k21, si:dkey-23a13, si:dkey-261m9, spty2d1, zgc:112234, zgc:113984, zgc:173552, zgc:173585, zgc:194989
